# pyrimidine nucleotide transmembrane transporter activity

Organism: Candida albicans SC5314
Source: Gene Ontology annotations
Aspect: molecular function
Evidence codes: IBA biological aspect of ancestor

Enables the transfer of a pyrimidine nucleotide, any compound consisting of a pyrimidine nucleoside esterified with (ortho)phosphate, from one side of a membrane to the other.

Genes annotated directly (1):
- RIM2 (Rim2p): enables, IBA

Identifier: GO:0015218
Parent terms: is a nucleotide transmembrane transporter activity
